Disease: retinal macular dystrophy type 2
Species: Homo sapiens
Database: GenCC gene-disease validity submissions
Identifier: MONDO:0011957

Genes (1):
- PROM1 (prominin 1): strong (autosomal dominant, Labcorp Genetics (formerly Invitae)) PMID:18654668 PMID:20393116; definitive (autosomal dominant, G2P) PMID:18654668 PMID:20393116; supportive (autosomal dominant, Orphanet) PMID:20393116
